Organism: Mus musculus
Source: Enrichr library MGI Mammalian Phenotype Level 4 2024
Set type: genes associated with a phenotype
Resource: http://www.informatics.jax.org/

Genes (17):
Atf2, Cd4, Cd8a, Dhx58, Eif2ak2, Fasl, Fas, Ifih1, Ifnar1, Irf3, Irf7, Mavs, Mmp9, Myd88, Prf1, Rnasel, Ticam1

Gene set: Increased Susceptibility To Picornaviridae Infection MP:0020937
